GO term: COG complex
Species: Xenopus laevis
Database: Gene Ontology annotations
Description: A multisubunit tethering complex of the CATCHR family (complexes associated with tethering containing helical rods) that has a role in tethering vesicles to the Golgi prior to fusion. Composed of 8 subunits COG1-8.
Identifier: GO:0017119
Synonyms: conserved oligomeric Golgi complex; Golgi transport complex
Parent terms: is a vesicle tethering complex; part of Golgi apparatus
Aspect: cellular component
Evidence codes: IEA electronic annotation

Genes annotated directly: part of, IEA (7):
cog1.S, cog5.L, cog6.L, cog6.S, cog7.L, cog7.S, cog8.L
